Organism: Homo sapiens
Source: Enrichr library GWAS Catalog 2025
Set type: genes mapped to variants associated with a trait
Resource: https://www.ebi.ac.uk/gwas

Genes (16):
- SLC14A1 (solute carrier family 14 member 1 (Kidd blood group))
- EPG5 (ectopic P-granules 5 autophagy tethering factor)
- SIGLEC15 (sialic acid binding Ig like lectin 15)
- IRF1 (interferon regulatory factor 1)
- ACP4 (acid phosphatase 4)
- BMPR1B (bone morphogenetic protein receptor type 1B)
- CLEC11A (C-type lectin domain containing 11A)
- SLC22A5 (solute carrier family 22 member 5)
- NOS1AP (nitric oxide synthase 1 adaptor protein)
- GPR32 (G protein-coupled receptor 32)
- SH2D1B (SH2 domain containing 1B)
- SLC14A2 (solute carrier family 14 member 2)
- SHANK1 (SH3 and multiple ankyrin repeat domains 1)
- UNC5C (unc-5 netrin receptor C)
- SPATA46 (spermatogenesis associated 46)
- LRRTM4 (leucine rich repeat transmembrane neuronal 4)

Set: SUM OF CAROTID PLAQUE AREA
